Phenotype: wing disc dorsal compartment
Species: Drosophila melanogaster
Database: FlyBase phenotype annotations (phenotypic class, or the anatomical structure affected)
Description: The dorsal compartment of the wing disc.
Identifier: FBbt:00111536
Parent terms: is a dorsal thoracic disc dorsal compartment; part of wing disc

Genes whose perturbation gives this phenotype (1):
- ap (apterous): ap<UGO35> (somatic clone) PMID:8242746
